GPX8
Homo sapiens, miEAA, miRTarBase mature

microRNAs (25):
hsa-miR-1272, hsa-miR-135a-5p, hsa-miR-200b-3p, hsa-miR-200c-3p, hsa-miR-2467-3p, hsa-miR-3140-3p, hsa-miR-340-5p, hsa-miR-3662, hsa-miR-3678-3p, hsa-miR-429, hsa-miR-4724-5p, hsa-miR-4735-5p, hsa-miR-4768-5p, hsa-miR-516a-3p, hsa-miR-516b-3p, hsa-miR-539-5p, hsa-miR-5700, hsa-miR-6728-3p, hsa-miR-6809-3p, hsa-miR-6817-3p, hsa-miR-6833-3p, hsa-miR-6873-3p, hsa-miR-7110-3p, hsa-miR-7162-5p, hsa-miR-8087
